Set: Inflammatory Bowel Diseases
Species: Homo sapiens
Database: Harmonizome dataset CTD Gene-Disease Associations
Link: http://ctdbase.org/detail.go?type=disease&acc=MESH:D015212
Set type: disease
Association: gene-disease associations by manual literature curation
Measurement: association by literature curation

Genes (44):
- IL6 (interleukin 6)
- IBD9 (inflammatory bowel disease 9)
- IBD8 (inflammatory bowel disease 8)
- IBD3 (inflammatory bowel disease 3)
- IBD2 (inflammatory bowel disease 2)
- IBD5 (inflammatory bowel disease 5)
- IBD4 (inflammatory bowel disease 4)
- IBD7 (inflammatory bowel disease 7)
- IBD6 (inflammatory bowel disease 6)
- IL23R (interleukin 23 receptor)
- SLC22A4 (solute carrier family 22 member 4)
- PTGS2 (prostaglandin-endoperoxide synthase 2)
- RASSF1 (Ras association domain family member 1)
- NOD2 (nucleotide binding oligomerization domain containing 2)
- APC2 (APC regulator of Wnt signaling pathway 2)
- CUL2 (cullin 2)
- DLG5 (discs large MAGUK scaffold protein 5)
- CARD9 (caspase recruitment domain family member 9)
- IL18RAP (interleukin 18 receptor accessory protein)
- INAVA (innate immunity activator)
- DEFA5 (defensin alpha 5)
- PTPN22 (protein tyrosine phosphatase non-receptor type 22)
- SFRP2 (secreted frizzled related protein 2)
- SFRP1 (secreted frizzled related protein 1)
- IL10 (interleukin 10)
- MUC19 (mucin 19, oligomeric (gene/pseudogene))
- APC (APC regulator of Wnt signaling pathway)
- TNF (tumor necrosis factor)
- VNN1 (vanin 1)
- DEFB4A (defensin beta 4A)
- SLC11A1 (solute carrier family 11 member 1)
- MPO (myeloperoxidase)
- IFNG (interferon gamma)
- IL4 (interleukin 4)
- CCL2 (C-C motif chemokine ligand 2)
- SELL (selectin L)
- IL1B (interleukin 1 beta)
- MMP9 (matrix metallopeptidase 9)
- TGFB1 (transforming growth factor beta 1)
- CXCL1 (C-X-C motif chemokine ligand 1)
- CXCL2 (C-X-C motif chemokine ligand 2)
- RELA (RELA proto-oncogene, NF-kB subunit)
- CCL11 (C-C motif chemokine ligand 11)
- VEGFA (vascular endothelial growth factor A)
